microRNA set: GO0042594 response to starvation
Species: Mus musculus
Database: miEAA, miRWalk GO mature

microRNAs (4):
mmu-miR-149-5p, mmu-miR-26a-5p, mmu-miR-297a-5p, mmu-miR-324-3p
